# BHMT2

Organism: Homo sapiens
Source: Harmonizome dataset Pathway Commons Protein-Protein Interactions
Set type: interacting protein
Association: protein-protein associations from low-throughput or high-throughput protein-protein interaction data
Measurement: association by data aggregation

betaine--homocysteine S-methyltransferase 2. Homocysteine is a sulfur-containing amino acid that plays a crucial role in methylation reactions. Transfer of the methyl group from betaine to homocysteine creates methionine, which donates the methyl group to methylate DNA, proteins, lipids, and other intracellular metabolites. The protein encoded by this gene is one of two methyl transferases that can catalyze the transfer of the methyl group from betaine to homocysteine. Anomalies in homocysteine metabolism have been implicated in disorders ranging from vascular disease to neural tube birth defects such as spina bifida. Alternatively spliced transcript variants encoding different isoforms have been found for this gene. [provided by RefSeq, May 2010] (NCBI Entrez Gene Database, 23743)

Genes (1):
- APP (amyloid beta precursor protein)

Link: http://www.ncbi.nlm.nih.gov/gene/23743
